Organism: Homo sapiens
Source: ChEA3 tissue library, colon
Content: genes co-expressed with the factor in samples of this tissue

Co-expressed genes (300):
GOLGB1, PPP2R3A, GSG1L, PARD3B, RNF138P1, CCNL2P1, DOP1A, PJA2, FGD4, RP11-172C16.4, EIF4G3, MLLT3, UBR3, MARCHF6, CADM1, OR6T1, EEA1, TLN2, ATP7A, APC, CSRNP3, CTAGE14P, AXL, CPEB1, DPF3,
SALL1, TFAP2C, IQGAP1, PCDHGB4, ANKRD17, EDA2R, DPP8, AC084219.2, AFF1, ZNF254, DPPA4, HMGB3P9, GMFB, DENND4C, SNAPC3, KIF5C, GCM1, EMX2, COBLL1, PLOD2, EIF4HP1, RP11-1J11.1, IFNK, BLTP1, OR6M3P,
CHD9, RABGAP1, ZSCAN12, ZNF112, GCOM1, DAW1, HDAC1P1, KCNJ2, AC026348.1, MTRNR2L12, SPON1, KCNJ3, NDNF, PANK3, RP11-144O23.22, ZNF302, RPL21P75, AC127070.1, ACOT13, TCEA1P2, TCF12, RP11-731D1.1, NR3C2, RP4-559A3.7, DCLK2,
H3C3, MIA3, ZNF141, DYNC1I2, BROX, NHSL1, NCKAP5, FMN1, LIMA1, ZNF300, AC016739.2, GOLGA4, MAP6, PRSS48, PPARGC1A, AC068657.2, NCOR1, MTRNR2L1, NEUROG2, USP53, CCDC89, PBRM1, ZNF654, COL4A6, SCAPER,
KDM4C, BTN3A2, SAMM50P1, ARHGAP21, NEXMIF, NREP, RPL7P14, RGMB, BNIP3, CCSER2, AL133244.1, CAMK2D, SLITRK1, PTN, SAMD12, SYT2, AP4E1, OR7E2P, HSDL2, PRR14L, TPM1, TAOK3, FBXO38, TSHZ1, KLLN,
CFTR, ZNF292, MAML2, KMT2C, HTT, HCFC2, MAGED1, RP11-386I14.3, RNF152P1, PIGN, MAPK10, LMBRD2, MACF1, PDE5A, EHF, NRIP1, QTRT1P1, RP11-1275J23.3, ADGRA1, TUBB2B, PKNOX2, ARRDC4, SECISBP2L, ANGPT1, MAGED4B,
PCLO, SPECC1L, ZNF423, LY75-CD302, BOD1L1, MCTP2, NACAD, HES5, ZBTB38, MAP1A, CDH4, ZHX1, ASH1L, SLITRK6, RP11-578F21.4, KIDINS220, CRYGEP, TUBA1A, ZNF462, HERC3, NCAM1, INA, PIGR, XPR1, GSTA4,
TRAPPC9, MAML3, CARMIL1, BAZ2B, SEC31A, AFF4, GFRA1, TRAPPC13P1, KCTD9, GSX2, MLLT11, ZNF417, DIP2B, RP11-216N14.5, ARMCX1, FAM114A1, CRACR2A, NAP1L3, ANOS1, SNX19, OR10S1, SACK1B, SRGAP2B, ZNF71, CRMP1,
SPTBN1, PKN2, SHISAL1, FEZ1, ELOVL4, NXPE1, CLIP3, SEMA5A, PDS5B, GALNT8, SLC30A9, ZIC4, PRPF18, CACNG7, MEGF10, AKAP9, CELF3, NCOA2, EBF1, CRYBG3, SOX3, ROS1, BTBD3, GDF3, C1orf198,
SLC9A6, PHF21B, HS3ST3B1, VPS13D, IRX1, KIF13A, ABCC4, TOX, HNRNPH1P3, VCL, PAX3, BTBD17, DPYSL4, CTPS2, SCRT2, SCRT1, CCDC186, PHF3, MUSK, STAM2, RP11-255H23.2, RP11-284B18.3, ROCK2, ADH5, DNAJC13,
DEPTOR, PSD3, BRD10, PAX7, KIF16B, DYNC2I1, ANKAR, KMT5AP1, NRIP3, PTPRK, SLC32A1, GPATCH2, RP5-1170D6.1, BOC, DYNC2H1, AC008522.1, ZMAT3, CHRM2, DMXL1, FKBP9, FGF23, INSM2, TUT7, ABC7-42418200C9.1, FNDC5,
GPC6, STOX2, PIANP, DNAI4, NUDT4B, NUDT4P2, PLPPR3, NUDT10, RTL3, DCX, CAMKV, PNMA8A, TTYH1, FAM168A, ARHGAP20, WDR7, MAGEL2, MTRNR2L8, PIAS1, JRKL, SDC2, ZNF91, THRB, MTAPP2, SLC16A2

Transcription factor: ZSCAN23 (zinc finger and SCAN domain containing 23)
